negative regulation of T cell mediated cytotoxicity
Sus scrofa, Gene Ontology annotations

Any process that stops, prevents, or reduces the rate of T cell mediated cytotoxicity.

Identifier: GO:0001915
Synonyms: down regulation of T cell mediated cytotoxicity; down-regulation of T cell mediated cytotoxicity; downregulation of T cell mediated cytotoxicity; negative regulation of T cell mediated apoptosis; negative regulation of T cell mediated cell death; negative regulation of T cell mediated cell killing
Parent terms: is a negative regulation of leukocyte mediated cytotoxicity; is a regulation of T cell mediated cytotoxicity; is a negative regulation of T cell mediated immunity
Regulates: negatively regulates T cell mediated cytotoxicity
Aspect: biological process
Evidence codes: IEA electronic annotation

Genes annotated directly (2):
- KLRD1 (killer cell lectin like receptor D1): involved in, IEA
- PTPRC (protein tyrosine phosphatase receptor type C): involved in, IEA
